muscle arm axon connection variant
Caenorhabditis elegans, WormBase phenotype annotations

The morphology or number of connections between muscle arms and commissural motor axons varies from control animals.

Identifier: WBPhenotype:0001931
Parent terms: is a muscle arm development variant

Genes whose perturbation gives this phenotype (2):
- unc-5 (Netrin receptor unc-5): (allele) WBPaper00032907
- unc-6 (Netrin unc-6): (allele) WBPaper00032907
